Disease: Familial dyskinesia and facial myokymia
Species: Homo sapiens
Database: Orphanet rare diseases and associated genes
Description: Familial dyskinesia and facial myokymia is a rare paroxysmal movement disorder, with childhood or adolescent onset, characterized by paroxysmal choreiform, dystonic, and myoclonic movements involving the limbs (mostly distal upper limbs), neck and/or face, which can progressively increase in both frequency and severity until they become nearly constant. Patients may also present with delayed motor milestones, perioral and periorbital dyskinesias, dysarthria, hypotonia, and weakness.
Identifier: ORPHA:324588
Parent terms: is a Rare paroxysmal movement disorder

Associated genes (1):
- ADCY5 (adenylate cyclase 5): disease-causing germline mutation(s), PMID:22782511
